Organism: Homo sapiens
Source: miEAA, TransmiR Transcription factors precursor

microRNAs (1):
- hsa-mir-133b

microRNA set: calcineurin
